# Alpha-tubulin Binding (GO:0043014)

Organism: Homo sapiens
Source: Enrichr library GO Molecular Function 2026
Set type: genes annotated to a Gene Ontology molecular function
Resource: http://www.geneontology.org/

Genes (33):
ARL4C ARL8A ARL8B B4GALT1 BBS4 BEX4 CDK5R1 DIP2B DLEC1 DNAL1 EFHC1 EML4 ENKD1 FAM110C FNTA FYN GJA1 HDAC6 INO80 OFD1 PACRG RACGAP1 SETD2 SNCA SPAST
TAOK1 TBCE TBCEL TRAPPC14 TRIM36 TRPV4 TTLL7 WASHC1
